Organism: Sus scrofa
Source: miEAA, miRBase Seed family mature

microRNAs (1):
- ssc-miR-421-3p

microRNA set: UCAACAG
